Organism: Homo sapiens
Source: Probes & Drugs

Targets (12):
- HDAC2 (histone deacetylase 2): biochemical pActivity 7.64
- KCNH2 (potassium voltage-gated channel subfamily H member 2): biochemical pActivity 5.23
- HDAC7 (histone deacetylase 7): biochemical pActivity 7.64
- HDAC10 (histone deacetylase 10): biochemical pActivity 7.64
- HDAC6 (histone deacetylase 6): biochemical pActivity 7.64
- HDAC8 (histone deacetylase 8): biochemical pActivity 7.64
- HDAC5 (histone deacetylase 5): biochemical pActivity 7.64
- HDAC3 (histone deacetylase 3): biochemical pActivity 7.64
- HDAC9 (histone deacetylase 9): biochemical pActivity 7.64
- HDAC1 (histone deacetylase 1): biochemical pActivity 7.64
- HDAC11 (histone deacetylase 11): biochemical pActivity 7.64
- HDAC4 (histone deacetylase 4): biochemical pActivity 7.64

Compound: PD129269
